microRNA set: positive regulation of phosphoprotein phosphatase activity (GO:0032516)
Species: Rattus norvegicus
Database: miEAA, GO Annotations indirect mature

microRNAs (3):
- rno-let-7a-5p
- rno-miR-1-3p
- rno-miR-181d-3p
